mitochondrial tRNA processing
Homo sapiens, Harmonizome dataset GO Biological Process Annotations 2025

Link: http://amigo.geneontology.org/amigo/term/GO:0090646
Set type: biological process
Association: gene-biological process associations from curated gene annotations
Measurement: association by literature curation

Genes (9):
CDK5RAP1 ELAC2 HSD17B10 METTL8 PRORP TRIT1 TRMT10C TRMT61B TRNT1
